# motor neuron axon guidance

Organism: Macaca mulatta
Source: Gene Ontology annotations
Aspect: biological process
Evidence codes: IBA biological aspect of ancestor; IEA electronic annotation

The process in which the migration of an axon growth cone of a motor neuron is directed to a specific target site in response to a combination of attractive and repulsive cues.

Genes annotated directly (1):
- CHN1 (chimerin 1): involved in, IBA; IEA

Genes annotated directly: involved in, IEA (6):
EPHA4, LHX1, LMO4, PLXNA4, SLIT1, SLIT2

Genes annotated directly: involved in, IBA (10):
- A0A5F8A3D7
- ARK2C (arkadia (RNF111) C-terminal like ring finger ubiquitin ligase 2C)
- KIF5C (kinesin family member 5C)
- NTN1 (netrin 1)
- NTN3 (netrin 3)
- NTN5 (netrin 5)
- PLXNA3 (plexin A3)
- RAC1 (Rac family small GTPase 1)
- RAC3 (Rac family small GTPase 3)
- SEMA3A (semaphorin 3A)

Further genes annotated to more specific terms (1):
SEMA3F

Identifier: GO:0008045
Synonyms: motoneuron axon guidance; motor axon guidance; motor axon pathfinding
Parent terms: is a axon guidance
Child terms with annotated genes: branchiomotor neuron axon guidance (3)
